Organism: Homo sapiens
Source: miEAA, NPInter mature

microRNAs (2):
hsa-miR-25-3p, hsa-miR-3130-3p

microRNA set: CLDN4
